Gene list: PMC9788990-mmc5.xlsx-Data-SD Up Li Et Al Down
Species: Homo sapiens
Database: Enrichr library Rummagene signatures
Study: PMC9788990
Set type: gene sets mined from supplementary tables of open-access papers
Resource: https://rummagene.com/

Labelled up (169):
ACRBP, ADAMTS17, ADAT1, AHCYL2, AHDC1, AMIGO1, ANKRD33B, APEX2, ARMC6, BAG3, BANP, BICD2, BMAL1, BMS1, CABP1, CAD, CAMSAP1, CCDC117, CCDC137, CCNJL, CDH24, CDKN1A, CHORDC1, CHTF8, CNTNAP1,
CTRL, DAPK1, DERPC, DNAJA1, DNAJB1, DNAJB2, DNASE1L2, DPP9, DQX1, DTX4, DUSP1, DUSP8, DVL1, DVL1P1, EFNB3, EGFR, FAM124B, FAM222B, FCHSD1, FOXK2, GPRASP1, GRAMD1A, HPS4, HSP90AA1, HSP90AA4P,
HSP90AB1, HSP90AB3P, HSPA12B, HSPA1A, HSPA1B, HSPA4L, HSPA5, HSPA8, HSPD1, HSPH1, HYOU1, IARS1, INTS1, INTS2, INTS3, IRF2BP2, ITGA10, JADE2, JAG2, JMJD6, KLF7, LEO1, LMAN2L, LMTK2, MAPK11,
MAPT, MAT2A, METTL16, METTL25B, MIGA2, MOGS, MORC4, MSC, MST1R, MTMR4, MYO5C, NCOA5, NEURL4, NFIL3, NFYA, NKD2, NOCT, NPAS2, NR4A3, NTRK2, P4HA1, PALLD, PCDH1, PCDHGA12, PCYOX1L,
PEG10, PIGA, PKNOX1, PLEC, PLXNA3, POMT1, PPP1R26, PRDM15, PRDM2, PRKD2, PTK6, PTPN23, RASGRP2, RASL11A, RBM14, RBM14-RBM4, RBM28, RBM6, RET, RIN3, RTP3, S100A7, S100A7A, S100A7P3, SAMD1,
SERPINH1, SH2B1, SH3PXD2A, SIX5, SLC15A2, SLC39A14, SLC5A3, SLC7A6, SMPD3, SNRNP48, SRPK1, ST13, ST13P4, ST13P5, STIP1, STXBP1, SUGP2, SYVN1, TBC1D4, TBX3, TLN2, TMC7, TNFRSF25, TOX2, TRIM3,
TRIM65, TRIM8, TTF1, TTLL4, TTPAL, TUFT1, UBA5, UBFD1, UBQLN4, USP31, WDCP, WDR12, ZBTB40, ZDHHC18, ZKSCAN3, ZKSCAN4, ZNF276, ZNF319, ZSCAN20
